# fragmented nuclear envelope

Organism: Schizosaccharomyces pombe
Source: PomBase single-locus phenotype annotations

A physical cellular phenotype observed in the vegetative growth phase of the life cycle in which the nuclear envelope is broken into multiple small fragments, none of which completely surrounds the contents of the nucleus.

Genes whose perturbation gives this phenotype (1):
- pim1 (RCC1 family Ran GEF): pim1-d1 (unknown, Not assayed or wild type, microscopy) PMID:19571115

Identifier: FYPO:0003975
Synonyms: fragmented nuclear envelope during vegetative growth
Parent terms: is a abnormal nuclear envelope morphology during vegetative growth; is a fragmented nucleus during vegetative growth
Child terms with annotated genes: inviable vegetative cell with fragmented nuclear envelope during mitotic telophase (1)
